Relations of Homo sapiens FBXO21 in curated interaction databases, through Pathway Commons

FBXO21 interacts with APEX1 (BioGRID) [PMID 28986522]; ARIH1 (BioGRID) [PMID 27565346]; ARSA (BioGRID) [PMID 33961781]; ARSG (IntAct/BioGRID) [PMID 28514442, 33961781]; ARSI (BioGRID) [PMID 33961781]; ARSL (BioGRID) [PMID 33961781]; C6orf15 (BioGRID) [PMID 33961781]; CA6 (BioGRID) [PMID 33961781]; CCN3 (BioGRID) [PMID 26186194]; CDC73 (BioGRID) [PMID 27462432]; CDKN1A (BioGRID) [PMID 23443559]; CEP43 (IntAct) [PMID 26085330]; CFTR (IntAct/BioGRID) [PMID 26618866]; CIT (BioGRID) [PMID 31586073]; CNTNAP4 (IntAct/BioGRID/HPRD) [PMID 12421765]; COLEC11 (BioGRID) [PMID 26186194]; COPS5 (IntAct/BioGRID) [PMID 21145461]; COPS6 (IntAct/BioGRID) [PMID 21145461]; CRYAB (BioGRID) [PMID 26186194, 33961781]; CSAG2 (IntAct) [PMID 32761762]; CSAG3 (IntAct) [PMID 32761762]; CUL1 (IntAct/BioGRID) [PMID 21145461, 26085330, 26631746, 29103612]; CUL3 (BioGRID) [PMID 35563538]; DLD (BioGRID) [PMID 26186194]; EID1 (IntAct/BioGRID) [PMID 26085330, 26631746, 28514442, 33961781].
FBXO21 interacts with EID2 (BioGRID) [PMID 26631746]; ELAVL1 (BioGRID) [PMID 19322201]; FAM219A (BioGRID) [PMID 26186194]; FBLN2 (BioGRID) [PMID 33961781]; GALNS (BioGRID) [PMID 33961781]; HMGCL (BioGRID) [PMID 26186194, 33961781]; HNRNPL (BioGRID) [PMID 28611215]; IDS (IntAct/BioGRID) [PMID 26186194, 28514442, 33961781]; KERA (IntAct/BioGRID) [PMID 28514442, 33961781]; KIF23 (BioGRID) [PMID 31586073]; MAPT (IntAct) [PMID 35063084]; MEPCE (BioGRID) [PMID 29845934]; NEDD8 (IntAct) [PMID 21145461]; NUDCD1 (IntAct) [PMID 29021621]; NUP98 (IntAct) [PMID 26085330]; NXF1 (BioGRID) [PMID 22658674]; PRC1 (BioGRID) [PMID 31586073]; PRKCA (IntAct/BioGRID) [PMID 28514442, 33961781]; PRTN3 (BioGRID) [PMID 33961781]; RAF1 (BioGRID) [PMID 36244648]; RBX1 (IntAct/BioGRID) [PMID 26085330, 33504946, 33961781]; RNF113A (BioGRID) [PMID 35819319]; SGSH (BioGRID) [PMID 33961781]; SKP1 (IntAct/BioGRID) [PMID 26085330, 26631746, 27705803, 31130363, 33961781]; SMURF1 (BioGRID) [PMID 21572392].
FBXO21 interacts with SOCS6 (BioGRID) [PMID 28883622]; TERF1 (BioGRID) [PMID 20811636]; TERF2 (BioGRID) [PMID 20811636]; TINAG (BioGRID) [PMID 33961781]; TNS2 (BioGRID) [PMID 28675297]; TP53 (BioGRID) [PMID 23443559]; TRIM67 (BioGRID) [PMID 36215168]; UBE2M (BioGRID) [PMID 28581483]; VAPA (IntAct) [PMID 26085330]; VIRMA (BioGRID) [PMID 29507755]; VWCE (IntAct/BioGRID) [PMID 28514442, 33961781]; ZBTB46 (BioGRID) [PMID 26186194]; ZCCHC8 (IntAct) [PMID 26085330]; ZRANB1 (BioGRID) [PMID 35944360].
FBXO21 is in a complex with CUL1 (IntAct) [PMID 14681455, 15520277, 26085330, 34445249]; RBX1 (IntAct) [PMID 14681455, 15520277, 26085330, 34445249]; SKP1 (IntAct) [PMID 14681455, 15520277, 26085330, 34445249].